Organism: Sus scrofa
Source: Gene Ontology annotations
Aspect: molecular function
Evidence codes: IBA biological aspect of ancestor; IEA electronic annotation

Genes annotated directly (3):
- MTARC1 (mitochondrial amidoxime reducing component 1): enables, IBA; IEA
- MTARC2 (mitochondrial amidoxime reducing component 2): enables, IBA
- GPHN (gephyrin): enables, IEA

GO term: nitrate reductase activity
Catalysis of the reaction: nitrite + acceptor = nitrate + reduced acceptor.
Identifier: GO:0008940
Parent terms: is a oxidoreductase activity, acting on other nitrogenous compounds as donors
